Organism: Mus musculus
Source: miEAA, GO Annotations indirect mature

microRNAs (126):
mmu-let-7b-5p, mmu-miR-106a-5p, mmu-miR-10a-5p, mmu-miR-10b-5p, mmu-miR-1192, mmu-miR-122-5p, mmu-miR-124-3p, mmu-miR-124-5p, mmu-miR-129-1-3p, mmu-miR-129-2-3p, mmu-miR-129-5p, mmu-miR-136-5p, mmu-miR-139-5p, mmu-miR-149-5p, mmu-miR-150-5p, mmu-miR-15a-5p, mmu-miR-15b-5p, mmu-miR-16-5p, mmu-miR-17-5p, mmu-miR-181a-5p, mmu-miR-188-5p, mmu-miR-1896, mmu-miR-18a-5p, mmu-miR-18b-5p, mmu-miR-1906,
mmu-miR-1907, mmu-miR-1942, mmu-miR-1951, mmu-miR-1955-3p, mmu-miR-195a-5p, mmu-miR-1971, mmu-miR-1981-5p, mmu-miR-199b-3p, mmu-miR-19b-3p, mmu-miR-205-5p, mmu-miR-20b-5p, mmu-miR-2136, mmu-miR-218-5p, mmu-miR-21a-5p, mmu-miR-223-3p, mmu-miR-24-3p, mmu-miR-26a-5p, mmu-miR-290a-5p, mmu-miR-292a-5p, mmu-miR-297a-5p, mmu-miR-297b-3p, mmu-miR-3064-5p, mmu-miR-3065-5p, mmu-miR-3070-2-3p, mmu-miR-3070-3p,
mmu-miR-3071-5p, mmu-miR-3082-5p, mmu-miR-3083-5p, mmu-miR-3085-3p, mmu-miR-3094-5p, mmu-miR-3095-3p, mmu-miR-30e-5p, mmu-miR-3106-5p, mmu-miR-3108-5p, mmu-miR-3110-5p, mmu-miR-320-3p, mmu-miR-322-5p, mmu-miR-324-3p, mmu-miR-326-3p, mmu-miR-329-3p, mmu-miR-330-5p, mmu-miR-335-3p, mmu-miR-339-5p, mmu-miR-340-5p, mmu-miR-344d-3p, mmu-miR-344e-3p, mmu-miR-345-3p, mmu-miR-3473b, mmu-miR-34b-5p, mmu-miR-362-3p,
mmu-miR-362-5p, mmu-miR-375-3p, mmu-miR-376c-3p, mmu-miR-410-3p, mmu-miR-425-5p, mmu-miR-465a-5p, mmu-miR-465b-5p, mmu-miR-465c-5p, mmu-miR-466a-3p, mmu-miR-466b-3p, mmu-miR-466c-3p, mmu-miR-466d-3p, mmu-miR-466d-5p, mmu-miR-466e-3p, mmu-miR-466f-3p, mmu-miR-466i-3p, mmu-miR-466i-5p, mmu-miR-466k, mmu-miR-466l-5p, mmu-miR-466m-3p, mmu-miR-466n-3p, mmu-miR-466n-5p, mmu-miR-466o-3p, mmu-miR-466p-3p, mmu-miR-467g,
mmu-miR-495-3p, mmu-miR-497a-5p, mmu-miR-5101, mmu-miR-5104, mmu-miR-5125, mmu-miR-5127, mmu-miR-5135, mmu-miR-541-5p, mmu-miR-590-5p, mmu-miR-665-3p, mmu-miR-669a-5p, mmu-miR-669b-5p, mmu-miR-669d-5p, mmu-miR-669f-3p, mmu-miR-669f-5p, mmu-miR-669l-5p, mmu-miR-669m-3p, mmu-miR-669p-5p, mmu-miR-686, mmu-miR-706, mmu-miR-712-5p, mmu-miR-758-3p, mmu-miR-764-5p, mmu-miR-7b-5p, mmu-miR-9-5p,
mmu-miR-92a-3p

microRNA set: cytoskeletal protein binding (GO:0008092)
